# mmu-miR-6911-3p

Organism: Mus musculus
Source: DIANA-TarBase v9

Targets supported by HITS-CLIP (2):
- Strn (striatin, calmodulin binding protein)
- Tln1 (talin 1)
